Organism: Homo sapiens
Source: miEAA, miRWalk GO mature

microRNAs (40):
hsa-let-7b-5p hsa-miR-103a-3p hsa-miR-1226-3p hsa-miR-151a-5p hsa-miR-155-5p hsa-miR-15b-5p hsa-miR-16-5p hsa-miR-17-5p hsa-miR-181d-5p hsa-miR-186-5p hsa-miR-18a-3p hsa-miR-18a-5p hsa-miR-18b-5p hsa-miR-193b-3p hsa-miR-20a-5p hsa-miR-222-3p hsa-miR-27b-3p hsa-miR-28-5p hsa-miR-296-3p hsa-miR-30c-5p hsa-miR-30e-3p hsa-miR-320a-3p hsa-miR-320b hsa-miR-331-3p hsa-miR-335-5p
hsa-miR-34a-5p hsa-miR-373-3p hsa-miR-378a-5p hsa-miR-455-3p hsa-miR-484 hsa-miR-501-5p hsa-miR-615-3p hsa-miR-708-3p hsa-miR-744-5p hsa-miR-760 hsa-miR-877-3p hsa-miR-92a-3p hsa-miR-92b-3p hsa-miR-93-3p hsa-miR-93-5p

microRNA set: GO0032435 negative regulation of proteasomal ubiquitin dependent protein catabolic process
